Disease: autosomal recessive progressive external ophthalmoplegia with mitochondrial DNA deletions 6
Species: Rattus norvegicus
Database: Rat Genome Database disease ontology annotations
Description: A chronic progressive external ophthalmoplegia characterized by ptosis and ophthalmoplegia as well as other clinical manifestations and multiple mtDNA deletions in muscle that has material basis in homozygous mutation in the RRM1 gene on chromosome 11p15.
Identifier: DOID:0070759
Synonyms: PEOB6; RRM1-related disorder
Parent terms: is a Progressive External Ophthalmoplegia with Mitochondrial DNA Deletions, Autosomal Recessive
Evidence codes: ISO sequence orthology

Genes annotated directly (1):
- Rrm1 (ribonucleotide reductase catalytic subunit M1): ISO from OMIM; ISO from ClinVar PMID:25741868
